Organism: Mus musculus
Source: MSigDB 2026.2.Mm, Mammalian Phenotype Ontology

Members (29):
- Acd (adrenocortical dysplasia)
- Aldh2 (aldehyde dehydrogenase 2, mitochondrial)
- Cbl (Cbl proto-oncogene)
- Drd2 (dopamine receptor D2)
- Egfr (epidermal growth factor receptor)
- Gna11 (guanine nucleotide binding protein, alpha 11)
- Gnaq (guanine nucleotide binding protein, alpha q polypeptide)
- Grm1 (glutamate receptor, metabotropic 1)
- Kit (Kit proto-oncogene receptor tyrosine kinase)
- Kitl (kit ligand)
- Krt1 (keratin 1)
- Krt2 (keratin 2)
- Krt76 (keratin 76)
- Krt9 (keratin 9)
- Mc1r (melanocortin 1 receptor)
- Mdm2 (MDM2 proto-oncogene)
- Mdm4 (MDM4 regulator of p53)
- Mysm1 (myb-like, SWIRM and MPN domains 1)
- Nf1 (neurofibromin 1)
- Pot1b (protection of telomeres 1B)
- Prkdc (protein kinase, DNA activated, catalytic polypeptide)
- Rad50 (RAD50 double strand break repair protein)
- Rpl27a (ribosomal protein L27A)
- Rps12 (ribosomal protein S12)
- Rps19 (ribosomal protein S19)
- Rps20 (ribosomal protein S20)
- Ten1 (TEN1 telomerase capping complex subunit)
- Trp53 (transformation related protein 53)
- Vangl1 (VANGL planar cell polarity 1)

Gene set: MP_HYPERPIGMENTATION
excess of pigment in any or all tissues or a part of a tissue
Exact source: MP:0001188
